shoulder bone
Mus musculus, Alliance of Genome Resources curated wild-type expression

Identifier: EMAPA:36986
Parent terms: part of shoulder
Child terms with annotated genes: clavicle (406); scapula (288); humerus (441)
Aspect: anatomical structure
Further genes annotated only to more specific terms: 694

Genes expressed here (2):
- Gsc (goosecoid homeobox): (TS24, immunohistochemistry) PMID:24290375
- Pax3 (paired box 3): (TS24, immunohistochemistry) PMID:24290375
